# TG(22:5(7Z,10Z,13Z,16Z,19Z)/o-18:0/22:5(7Z,10Z,13Z,16Z,19Z))

Organism: Homo sapiens
Source: Harmonizome dataset HMDB Metabolites of Enzymes
Set type: metabolite
Association: protein-metabolite associations by manual literature curation
Measurement: association by literature curation

Genes (34):
APOA1, APOA4, APOA5, APOB, APOC3, APOE, CD36, CEL, CES1, CETP, CPT1A, CPT1B, CPT2, DGAT1, DGAT2, LIPA, LIPC, LIPE, LIPF, LIPG, LPL, MGLL, MOGAT1, MOGAT2, MOGAT3,
MTTP, P4HB, PLB1, PNLIP, PNLIPRP1, PNLIPRP2, PNPLA3, PNPLA4, SLC27A1

Link: http://www.hmdb.ca/metabolites/HMDB55891
